# Glycerolipid Metabolism

Organism: Rattus norvegicus
Source: SMPDB, Enrichment Map gene sets
Note: members projected from human orthologs

Genes (10):
Agpat1, Akr1b1, Aldh3a1, Gpam, Gpd1, Gpd2, Lipc, Lpl, Plpp1, Plpp2

Identifier: SMP0000039
